Organism: Homo sapiens
Source: Harmonizome dataset Pathway Commons Protein-Protein Interactions
Set type: interacting protein
Association: protein-protein associations from low-throughput or high-throughput protein-protein interaction data
Measurement: association by data aggregation

Genes (52):
- ALDOB (aldolase, fructose-bisphosphate B)
- B3GNT2 (UDP-GlcNAc:betaGal beta-1,3-N-acetylglucosaminyltransferase 2)
- B3GNT3 (UDP-GlcNAc:betaGal beta-1,3-N-acetylglucosaminyltransferase 3)
- B3GNT4 (UDP-GlcNAc:betaGal beta-1,3-N-acetylglucosaminyltransferase 4)
- B3GNT5 (UDP-GlcNAc:betaGal beta-1,3-N-acetylglucosaminyltransferase 5)
- B3GNT6 (UDP-GlcNAc:betaGal beta-1,3-N-acetylglucosaminyltransferase 6)
- B3GNT7 (UDP-GlcNAc:betaGal beta-1,3-N-acetylglucosaminyltransferase 7)
- B3GNT8 (UDP-GlcNAc:betaGal beta-1,3-N-acetylglucosaminyltransferase 8)
- B3GNT9 (UDP-GlcNAc:betaGal beta-1,3-N-acetylglucosaminyltransferase 9)
- B4GALT5 (beta-1,4-galactosyltransferase 5)
- B4GALT6 (beta-1,4-galactosyltransferase 6)
- C1GALT1 (core 1 synthase, glycoprotein-N-acetylgalactosamine 3-beta-galactosyltransferase 1)
- C1GALT1C1 (C1GALT1 specific chaperone 1)
- ELOVL3 (ELOVL fatty acid elongase 3)
- GALNT1 (polypeptide N-acetylgalactosaminyltransferase 1)
- GALNT10 (polypeptide N-acetylgalactosaminyltransferase 10)
- GALNT11 (polypeptide N-acetylgalactosaminyltransferase 11)
- GALNT12 (polypeptide N-acetylgalactosaminyltransferase 12)
- GALNT13 (polypeptide N-acetylgalactosaminyltransferase 13)
- GALNT14 (polypeptide N-acetylgalactosaminyltransferase 14)
- GALNT15 (polypeptide N-acetylgalactosaminyltransferase 15)
- GALNT16 (polypeptide N-acetylgalactosaminyltransferase 16)
- GALNT17 (polypeptide N-acetylgalactosaminyltransferase 17)
- GALNT18 (polypeptide N-acetylgalactosaminyltransferase 18)
- GALNT2 (polypeptide N-acetylgalactosaminyltransferase 2)
- GALNT3 (polypeptide N-acetylgalactosaminyltransferase 3)
- GALNT4 (polypeptide N-acetylgalactosaminyltransferase 4)
- GALNT5 (polypeptide N-acetylgalactosaminyltransferase 5)
- GALNT6 (polypeptide N-acetylgalactosaminyltransferase 6)
- GALNT7 (polypeptide N-acetylgalactosaminyltransferase 7)
- GALNT8 (polypeptide N-acetylgalactosaminyltransferase 8)
- GALNT9 (polypeptide N-acetylgalactosaminyltransferase 9)
- GALNTL5 (polypeptide N-acetylgalactosaminyltransferase like 5)
- GALNTL6 (polypeptide N-acetylgalactosaminyltransferase like 6)
- GCNT1 (glucosaminyl (N-acetyl) transferase 1)
- GCNT2P1 (GCNT2 pseudogene 1)
- GCNT3 (glucosaminyl (N-acetyl) transferase 3, mucin type)
- GCNT4 (glucosaminyl (N-acetyl) transferase 4)
- GCNT7 (glucosaminyl (N-acetyl) transferase family member 7)
- GRB2 (growth factor receptor bound protein 2)
- HGF (hepatocyte growth factor)
- MET (MET proto-oncogene, receptor tyrosine kinase)
- QTGAL (queuosine-tRNA galactosyltransferase)
- SOS1 (SOS Ras/Rac guanine nucleotide exchange factor 1)
- ST3GAL1 (ST3 beta-galactoside alpha-2,3-sialyltransferase 1)
- ST3GAL2 (ST3 beta-galactoside alpha-2,3-sialyltransferase 2)
- ST3GAL3 (ST3 beta-galactoside alpha-2,3-sialyltransferase 3)
- ST3GAL4 (ST3 beta-galactoside alpha-2,3-sialyltransferase 4)
- ST6GAL1 (ST6 beta-galactoside alpha-2,6-sialyltransferase 1)
- ST6GALNAC2 (ST6 N-acetylgalactosaminide alpha-2,6-sialyltransferase 2)
- ST6GALNAC3 (ST6 N-acetylgalactosaminide alpha-2,6-sialyltransferase 3)
- ST6GALNAC4 (ST6 N-acetylgalactosaminide alpha-2,6-sialyltransferase 4)

Gene list: MUC20
mucin 20, cell surface associated. This gene encodes a member of the mucin protein family. Mucins are high molecular weight glycoproteins secreted by many epithelial tissues to form an insoluble mucous barrier. The C-terminus of this family member associates with the multifunctional docking site of the MET proto-oncogene and suppresses activation of some downstream MET signaling cascades. The protein features a mucin tandem repeat domain that varies between two and six copies in most individuals. Multiple variants encoding different isoforms have been found for this gene. A related pseudogene, which is also located on chromosome 3, has been identified. [provided by RefSeq, Apr 2014] (NCBI Entrez Gene Database, 200958)
Link: http://www.ncbi.nlm.nih.gov/gene/200958
